GO term: early endosome membrane
Species: Dictyostelium discoideum
Database: Gene Ontology annotations
Description: The lipid bilayer surrounding an early endosome.
Identifier: GO:0031901
Parent terms: is a endosome membrane; part of early endosome
Aspect: cellular component
Evidence codes: IBA biological aspect of ancestor; IDA direct assay; IEA electronic annotation; ISS sequence or structural similarity

Genes annotated directly (8):
- DDB_G0272999 (polycystin-2-like protein): colocalizes with, IDA PMID:24520414
- Dd5P4 (RhoGAP domain-containing protein): located in, IEA
- DDB_G0285711 (hypothetical protein): is active in, IBA
- cpnA (copine A): located in, IDA PMID:16343335
- wdr91 (WD40 repeat-containing protein): is active in, IBA | located in, ISS; IEA
- DDB_G0280921 (Phox domain-containing protein): is active in, IBA
- DDB_G0268424 (hypothetical protein): is active in, IBA
- pip5k3 (1-phosphatidylinositol-3-phosphate 5-kinase): located in, ISS; IEA
